DNA repair-dependent chromatin remodeling (GO:0140861)
Homo sapiens, miEAA, GO Annotations indirect mature

microRNAs (172):
hsa-miR-4716-5p, hsa-miR-24-3p, hsa-miR-6500-3p, hsa-miR-548ai, hsa-miR-485-5p, hsa-miR-137-3p, hsa-miR-6083, hsa-miR-4330, hsa-miR-4522, hsa-miR-4423-3p, hsa-miR-5787, hsa-miR-196a-3p, hsa-miR-149-5p, hsa-miR-548ac, hsa-miR-577, hsa-miR-93-5p, hsa-miR-588, hsa-miR-2682-5p, hsa-miR-6849-3p, hsa-miR-4432, hsa-miR-4708-3p, hsa-miR-3943, hsa-miR-6499-3p, hsa-miR-130b-3p, hsa-miR-4755-3p,
hsa-miR-6847-3p, hsa-miR-21-5p, hsa-miR-570-5p, hsa-miR-6884-5p, hsa-miR-1233-5p, hsa-miR-548ag, hsa-miR-6073, hsa-miR-372-5p, hsa-miR-6776-5p, hsa-miR-624-3p, hsa-miR-873-5p, hsa-miR-2467-3p, hsa-miR-6860, hsa-miR-6086, hsa-miR-450a-1-3p, hsa-miR-5189-5p, hsa-miR-27b-3p, hsa-miR-20b-5p, hsa-miR-4722-5p, hsa-miR-125b-5p, hsa-miR-3148, hsa-miR-20a-5p, hsa-miR-23b-3p, hsa-miR-6888-3p, hsa-miR-4267,
hsa-miR-6511a-5p, hsa-miR-513b-5p, hsa-miR-3065-5p, hsa-miR-4768-3p, hsa-miR-142-3p, hsa-miR-4268, hsa-miR-378a-5p, hsa-miR-30a-5p, hsa-miR-373-5p, hsa-miR-377-5p, hsa-miR-3913-5p, hsa-miR-3612, hsa-miR-371a-5p, hsa-miR-548m, hsa-miR-6843-3p, hsa-miR-4435, hsa-miR-548z, hsa-let-7b-5p, hsa-miR-609, hsa-miR-5589-5p, hsa-miR-34b-3p, hsa-miR-6131, hsa-miR-155-5p, hsa-miR-615-3p, hsa-miR-6809-5p,
hsa-miR-125b-2-3p, hsa-miR-5003-3p, hsa-miR-650, hsa-miR-6893-5p, hsa-miR-4457, hsa-miR-22-3p, hsa-miR-766-3p, hsa-miR-1-3p, hsa-miR-18a-3p, hsa-miR-6513-5p, hsa-miR-4701-5p, hsa-miR-193b-3p, hsa-miR-519d-3p, hsa-miR-5692a, hsa-miR-589-3p, hsa-miR-4284, hsa-miR-548ba, hsa-miR-6516-5p, hsa-miR-1910-3p, hsa-miR-4649-3p, hsa-miR-6510-3p, hsa-miR-6772-5p, hsa-miR-548h-3p, hsa-miR-33a-3p, hsa-miR-4257,
hsa-miR-3187-5p, hsa-miR-190a-3p, hsa-miR-612, hsa-miR-616-5p, hsa-miR-6894-5p, hsa-miR-6865-5p, hsa-miR-548bb-3p, hsa-miR-4505, hsa-miR-3122, hsa-miR-449c-5p, hsa-miR-6848-3p, hsa-miR-6771-5p, hsa-miR-3677-5p, hsa-miR-6134, hsa-miR-335-5p, hsa-miR-548d-3p, hsa-miR-329-3p, hsa-miR-17-5p, hsa-miR-940, hsa-miR-92a-3p, hsa-miR-124-3p, hsa-miR-4323, hsa-miR-4781-3p, hsa-miR-4478, hsa-miR-455-3p,
hsa-miR-552-5p, hsa-miR-4307, hsa-miR-3664-5p, hsa-miR-6807-5p, hsa-miR-3187-3p, hsa-miR-500a-5p, hsa-miR-132-3p, hsa-miR-34a-5p, hsa-miR-4724-5p, hsa-miR-3663-5p, hsa-miR-125a-5p, hsa-miR-7162-3p, hsa-miR-6815-5p, hsa-miR-548s, hsa-miR-1827, hsa-miR-302c-5p, hsa-miR-27a-3p, hsa-miR-939-3p, hsa-miR-371b-5p, hsa-miR-7160-5p, hsa-miR-212-3p, hsa-miR-15a-5p, hsa-miR-6769a-3p, hsa-miR-6778-5p, hsa-miR-6790-3p,
hsa-miR-1285-3p, hsa-miR-548as-3p, hsa-miR-484, hsa-miR-7854-3p, hsa-miR-106b-5p, hsa-miR-1245b-3p, hsa-miR-708-5p, hsa-miR-3614-5p, hsa-miR-6736-3p, hsa-miR-661, hsa-miR-3120-5p, hsa-miR-16-5p, hsa-miR-3613-3p, hsa-miR-6746-5p, hsa-miR-3929, hsa-miR-34b-5p, hsa-miR-331-3p, hsa-miR-4455, hsa-miR-340-5p, hsa-miR-6808-5p, hsa-miR-6821-3p, hsa-miR-665
